SLC4A1
Homo sapiens, miEAA, miRTarBase mature

microRNAs (59):
hsa-miR-7111-3p hsa-miR-4423-5p hsa-miR-143-5p hsa-miR-4430 hsa-miR-4701-5p hsa-miR-6864-3p hsa-miR-4753-3p hsa-miR-6499-3p hsa-miR-802 hsa-miR-4691-3p hsa-miR-4524b-3p hsa-miR-122-5p hsa-miR-193b-5p hsa-miR-6843-3p hsa-miR-3652 hsa-miR-129-5p hsa-miR-130b-5p hsa-miR-371a-5p hsa-miR-6727-3p hsa-miR-6769b-3p hsa-miR-6790-3p hsa-miR-1182 hsa-miR-197-3p hsa-miR-1224-3p hsa-miR-3672
hsa-miR-6848-3p hsa-miR-4781-3p hsa-miR-371b-5p hsa-miR-372-5p hsa-miR-616-5p hsa-miR-7853-5p hsa-miR-378a-5p hsa-miR-4716-5p hsa-miR-4723-3p hsa-miR-3183 hsa-miR-5193 hsa-miR-367-5p hsa-miR-3187-3p hsa-miR-6821-3p hsa-miR-3663-5p hsa-miR-4435 hsa-miR-1306-5p hsa-miR-6131 hsa-miR-5698 hsa-miR-373-5p hsa-miR-6812-3p hsa-miR-6501-5p hsa-miR-1267 hsa-miR-8055 hsa-miR-4454
hsa-miR-588 hsa-miR-1244 hsa-miR-4755-3p hsa-miR-3135b hsa-miR-504-3p hsa-miR-4524a-3p hsa-miR-105-5p hsa-miR-744-3p hsa-miR-548s
